Alzheimer's disease
Homo sapiens, DISEASES (Jensen lab), experiments channel; confidence from 1 to 5

A tauopathy that is characterized by memory lapses, confusion, emotional instability and progressive loss of mental ability and results in progressive memory loss, impaired thinking, disorientation, and changes in personality and mood starting and leads in advanced cases to a profound decline in cognitive and physical functioning and is marked histologically by the degeneration of brain neurons especially in the cerebral cortex and by the presence of neurofibrillary tangles and plaques containing beta-amyloid.

Identifier: DOID:10652
Synonyms: acute confusional senile dementia; AD; Alzheimer dementia (AD); Alzheimer disease; Alzheimer Sclerosis; Alzheimers dementia
Parent terms: is a dementia; is a tauopathy

Genes annotated directly: confidence 1, TIGA (41):
ABI3, ACE, ADAM10, ADAMTS1, ATP5F1C, B4GALNT2, BIN1, CLU, CMIP, CR1, CR1L, CR2, CYB561, CYYR1, DCAF7, ECHDC3, EPHX2, GNGT2, GPRC5B, HSF5, IQCK, ITIH2, KCNH6, KIN, KNOP1,
LPO, MAF, MINDY2, MPO, PHOSPHO1, PLCG2, RNF43, SCARA3, SDR42E1, SUPT4H1, TAF3, TANC2, TSPOAP1, USP6NL, VPS35L, ZNF652

Genes annotated directly: confidence 2, TIGA (18):
CLPTM1, BCAM, APOC4, APOC1, TREM2, RELB, TREML1, NECTIN2, UNC5CL, TOMM40, TREML2, APOBEC2, TSPO2, NFYA, TREML4, APOE, OARD1, APOC2
